Organism: Macaca mulatta
Source: Gene Ontology annotations
Aspect: biological process
Evidence codes: IEA electronic annotation

Genes annotated directly (3):
- SLC15A1 (solute carrier family 15 member 1): involved in, IEA
- SLC15A2 (solute carrier family 15 member 2): involved in, IEA
- SLC15A4 (solute carrier family 15 member 4): involved in, IEA

Further genes annotated to more specific terms (8):
- ABCB9 (ATP binding cassette subfamily B member 9)
- ABCC1 (ATP binding cassette subfamily C member 1)
- ABCC5 (ATP binding cassette subfamily C member 5)
- MGST1 (microsomal glutathione S-transferase 1)
- NHERF1 (NHERF family PDZ scaffold protein 1)
- SLC13A3 (solute carrier family 13 member 3)
- SLC15A3 (solute carrier family 15 member 3)
- SLC25A39 (solute carrier family 25 member 39)

GO term: oligopeptide transport
The directed movement of oligopeptides into, out of or within a cell, or between cells, by means of some agent such as a transporter or pore. Oligopeptides are molecules that contain a small number (2 to 20) of amino-acid residues connected by peptide linkages.
Identifier: GO:0006857
Parent terms: is a peptide transport; is a nitrogen compound transport
Child terms with annotated genes: oligopeptide transmembrane transport (9); dipeptide transport (4); tripeptide transport (6)
